Gene set: Mental deficiency-epilepsy-endocrine disorders
Species: Homo sapiens
Database: Enrichr library Rare Diseases AutoRIF ARCHS4 Predictions
Set type: genes associated with a disease
Resource: https://amp.pharm.mssm.edu/geneshot/

Genes (200):
CYP27A1, SLC39A14, ZDHHC5, APOH, SEC16B, OAF, AGPAT3, DNAJC5, CERS2, MAPKAPK2, F2, TMEM127, GRN, ORM1, ICAM1, NUCB1, HPN, SLC39A7, AGT, C2, PRODH2, VTN, TOLLIP, DNM2, SLC38A3,
SERPINA1, ACSM5, TOM1, FGB, AGXT, INF2, PPIF, DPYS, NINJ1, SQOR, SBNO2, PLG, PFKFB3, SRC, C4B, TAOK2, ACAA1, ADH6, RNF19B, SERPINF2, F11, ASL, MGAT1, CFB, TPCN1,
TGOLN2, CPB2, FGL1, HPD, POR, TRIP10, FOSL2, GLUD1, CYP2C9, APOC4-APOC2, ANAPC2, C8B, GAK, EPHX1, ACADVL, NR1I2, H6PD, HPX, SLC22A7, SPSB1, ARG1, ABCG8, FCGRT, OSGIN1, IL13RA1,
MVP, NAGLU, STEAP3, ALDH4A1, PC, SQSTM1, HGFAC, PLEKHM2, SEC61A1, TMBIM1, ANG, PXDC1, PLAUR, SLC2A2, TJP2, PAH, CLPTM1, ACP2, SIRPA, PSAP, ALB, SLC66A2, PPARD, TSPAN4, ADH1C,
FURIN, ARHGEF10L, CLCN7, APOC1, CHMP4B, SERPINC1, APOC2, ESRRA, NECTIN2, PCYT2, TNS3, ITIH4, HPR, CYP2C8, MOGS, PLXNB2, TICAM1, C4BPA, KIAA2013, SLC22A1, HSD17B6, C8A, HGD, SAA4, TMEM63B,
C3, ASGR2, ZSWIM8, RAB5C, ADH1A, SURF4, SPHK1, SLCO2B1, PNPLA6, AMBP, BCL3, PROC, C6, SERPIND1, TMT1A, PPP6R2, SERPINA4, ITIH3, ABCD1, SLC38A10, MYO9B, AFM, MAT1A, GAA, TFE3,
CTSZ, F7, C4A, EHD1, GLYCTK, FGA, MBL2, CTSD, FTCD, ITIH1, WDR81, ZC3H12A, UGT2B7, LAMP1, GJB1, CYP2D6, GRINA, PCK2, ACSL1, CEBPB, ARHGEF11, SELENOP, APH1A, ISY1-RAB43, ATRN,
SDF4, FLII, RRBP1, OGFR, APOA5, F9, TBC1D9B, RUSF1, MAN2B1, UPF1, MINK1, MST1, PACSIN2, RXRA, MGAT4B, TNIP1, UGT2B10, RP5-966M1.6, P4HB, TMEM259, RAB35, ORM2, C5, ACOX2, UGT1A4
